Organism: Homo sapiens
Source: KEA3, PTMsigDB library
Content: substrates from PTMsigDB

Substrates (6):
- CDC37 (cell division cycle 37, HSP90 cochaperone)
- CDK4 (cyclin dependent kinase 4)
- CDKN1B (cyclin dependent kinase inhibitor 1B)
- DPYSL2 (dihydropyrimidinase like 2)
- PTK2 (protein tyrosine kinase 2)
- WBP2 (WW domain binding protein 2)

Kinase: YES1 (YES proto-oncogene 1, Src family tyrosine kinase)
